Organism: Homo sapiens
Source: ChEA3, Enrichr query co-occurrence library
Content: the 300 genes that most often appear with the factor in gene lists submitted for enrichment analysis

Co-occurring genes (297):
EGR1, CTDSP2, ZNF7, HOOK2, NCOA3, MYC, SERPINB8, BHLHE40, LRIG1, COLEC11, TPM1, AURKB, PLEC, HHAT, HSPB1, GNPDA1, CHD6, ITM2C, DPYSL2, DDIT4, COMMD5, ZNF350, SQLE, JUN, AGO2,
TONSL, ZNF34, POLR1B, PXDN, NR5A1, PKN1, ZNF250, NDRG1, ATF3, VEGFA, PRKCSH, SCRIB, TXNIP, ID3, TRAF3, KLF10, ZNF251, FOS, PLK2, ID1, EXOSC4, TRAPPC9, PTP4A3, RGS2, EPRS1,
SRSF6, PRPF3, JADE2, FZD2, EEF1A2, POLR1G, VPS28, ZNF623, FLNB, TRIB3, RHOB, ARRDC3, FEM1C, ZNF35, ZNF408, PIGU, SDCBP, GADD45A, SLC1A5, PKM, ENO3, MYH9, SLC2A1, DDR2, ZC3H3,
ZNF268, LY6E, ABCB1, PMAIP1, TESC, RHOU, STC2, PYCR3, ARHGAP42, PDPK1, VGLL4, FGFR2, KLF6, CARD8, CCNE2, PUF60, RPL8, ZNF696, PLPPR3, ZC3H4, PITRM1, PHLDA1, B3GNT2, STIP1, FZD9,
SLC38A1, PDXK, MYO10, ST3GAL1, PTK2, TRIB1, CYP1B1, ARHGAP39, FANCA, NFKBIA, OXR1, TM7SF2, NR3C1, SCMH1, MELTF, PCGF2, LRATD2, ABLIM1, CAMSAP1, TOX2, CPA4, PLPP6, ASNS, CCND1, MLYCD,
P4HA2, SLC33A2, LGALS1, ZNF615, FAAP100, FTL, PRNP, HOOK1, MOCOS, HEXIM2, TCF7L2, SMAD7, BCHE, NRP1, DDIT3, ERBB2, EEF1D, SLC39A4, SMIM29, ZNF252P, GADD45B, RRS1, RPS21, PLAU, SACK1H,
EIF4A2, RXRA, SEPHS1, CORO2A, PCDHB16, GRINA, HMGCS1, RGS16, MRTFA, MRPS12, IRS2, ANKRD37, ENC1, EIF3E, SNAI2, ZNF473, ZNF133, CEBPB, CA2, SPRY1, ARHGEF2, CCN1, SRRT, LDAF1, SIK3,
XBP1P1, PGF, TSC22D1, CHRAC1, DUSP12, ZNF219, CXXC5, SPRY2, JAG1, FOSL2, DHX8, ALDOA, CHD9, ETS1, BCLAF1, OSER1, PIK3R1, ZHX2, EIF3D, ZNF12, ZNF616, GDF15, IER5, ASS1, THBS1,
RFX5, BCAR3, KLHL21, TPM2, CDK6, CADPS2, MLF2, ADM, CMTM8, MYLIP, TOP1MT, DGAT1, INTS5, DKK1, MAGEF1, ETV5, CXCR4, EFNA1, SHB, DMTF1, PLAUR, ARID5B, DYRK2, FASN, ID2,
MEF2C, CYC1, GABBR1, TGIF1, MT1X, SULF1, ASPM, EYA2, PDE4B, GPT2, JUP, GTPBP4, GSDMD, QTRT2, TP53INP1, PMEPA1, ZNF707, PREX1, VSIG2, EOMES, CITED2, TNFAIP3, EGFR, CPSF1, BCL2L11,
TYW3, TLE1, KIF2C, CHEK2, SORL1, NCOA7, BCL11A, MRPS7, TRAPPC12, TRMU, TP53, ZNF551, ZNF32, PPP1R15A, IVNS1ABP, TFPI, BMAL1, SIPA1L2, COL1A1, LGALS3BP, SMC6, PTCH1, NTAQ1, NRBP2, HSD17B4,
LGALSL, ZNF649, CABLES1, CDKN1A, ZFP41, TOR3A, RAPGEF1, ELOVL6, CAMTA1, MBD1, PMEL, PCK2, PTGER4, AMIGO2, GATD3, EPAS1, SOD2, ZNF217, ZNF419, THEM6, TIGD7, CD55

Transcription factor: ZNF16 (zinc finger protein 16)
